# Fibrous Skin Tumor Of Tuberous Sclerosis

Organism: Homo sapiens
Source: Harmonizome dataset DisGeNET Gene-Disease Associations
Set type: disease
Association: gene-disease associations curated from genetic association studies
Measurement: genetic association by data aggregation from genome-wide association and other genetic association studies

Genes (20):
- PLCD1 (phospholipase C delta 1)
- PIK3CA (phosphatidylinositol-4,5-bisphosphate 3-kinase catalytic subunit alpha)
- SEC23B (SEC23 homolog B, COPII component)
- IFNG (interferon gamma)
- MEN1 (menin 1)
- AKT1 (AKT serine/threonine kinase 1)
- NRAS (NRAS proto-oncogene, GTPase)
- KLLN (killin, p53 regulated DNA replication inhibitor)
- SDHD (succinate dehydrogenase complex subunit D)
- TSC1 (TSC complex subunit 1)
- KRT17 (keratin 17)
- SDHC (succinate dehydrogenase complex subunit C)
- TSC2 (TSC complex subunit 2)
- HRAS (HRas proto-oncogene, GTPase)
- PTEN (phosphatase and tensin homolog)
- MSH2 (mutS homolog 2)
- SDHB (succinate dehydrogenase complex iron sulfur subunit B)
- MLH1 (mutL homolog 1)
- KRAS (KRas proto-oncogene, GTPase)
- MSH6 (mutS homolog 6)

Link: https://www.disgenet.org/browser/0/1/0/C0265319
